15793299-TableC
Homo sapiens, Harmonizome dataset GeneSigDB Published Gene Signatures

Study: PMID:15793299
Link: http://genesigdb.org/genesigdb/signaturedetail.jsp?signatureId=15793299-TableC
Set type: PubMedID
Association: gene-PubMedID associations by PubMedID of publication reporting gene signature
Measurement: association by data aggregation

Genes (923):
AAMDC, AASS, ABCA1, ABCC9, ABCD2, ABCG2, ABLIM1, ACAA1, ACAA2, ACO2, ACOT13, ACOX1, ACP5, ACSL1, ACSL4, ACTA1, ACTC1, ACTN3, ACTN4, ACYP2, ADCY9, ADGRD1, ADH1A, ADIG, ADIPOQ,
ADIPOR2, ADRB3, ADSS1, AHNAK, AK2, AK4, AKAP12, ALAD, ALB, ALDH1A1, ALDH9A1, ALDOC, AMMECR1L, AMY2A, ANGPTL2, ANK1, ANK3, ANLN, ANP32A, ANTXR2, ANXA3, AOC3, AOX1, APCDD1, APOBEC2,
APP, AQP4, ARF3, ARFGAP3, ARG1, ARHGAP39, ARHGEF1, ARHGEF5, ARL3, ARL4A, ART1, ART3, ASAP1, ATF5, ATP1A1, ATP1A2, ATP1B1, ATP2A1, ATP2A3, ATP5ME, ATP6V1A, ATP7A, AUH, B3GALNT1, B3GALT2,
B4GALT6, BAG2, BBLN, BCKDHB, BHLHE40, BID, BKGD, BLK, BLTP3A, BNIP3, BPNT2, BSCL2, BUB1, C1QTNF1, C1QTNF12, C1QTNF3, C2, C3, C4A, C9orf72, CA12, CA2, CA3, CACNB3, CACNG1,
CADM1, CAPG, CAPN2, CASP1, CASP12, CASP3, CASQ1, CAT, CAV1, CAV3, CAVIN1, CAVIN2, CAVIN3, CCDC50, CCDC80, CCL11, CCL19, CCL5, CCN1, CCNA2, CCNB2, CCND1, CCNG1, CCR1, CCR7,
CD14, CD19, CD1D, CD200, CD22, CD27, CD276, CD302, CD34, CD36, CD37, CD3D, CD3E, CD44, CD47, CD48, CD5, CD55, CD59, CD6, CD79A, CD79B, CD81, CD8A, CD8B,
CD9, CD93, CDCP1, CDH13, CDH2, CDH5, CDK14, CDKN1C, CDKN2C, CDO1, CEACAM1, CEBPA, CEBPD, CELF2, CES1, CFAP100, CFD, CFH, CFL2, CHCHD3, CHEK1, CHI3L1, CHL1, CHPT1, CHRM1,
CHRNB1, CIB2, CIDEC, CISD1, CKM, CKMT2, CLCA1, CLDN1, CLDN3, CLDN4, CLDN5, CLDN7, CLEC3B, CLIC4, CLIP4, CLMB, CLU, CMAS, CMBL, CMTM8, CNOT3, COL11A1, COL14A1, COL15A1, COL18A1,
COL1A1, COL1A2, COL3A1, COL4A5, COL5A1, COL5A2, COL6A1, COL6A2, COL6A3, COL8A1, COL9A1, COL9A3, COMT, COQ10A, COQ9, COTL1, COX6A2, COX7A1, COX8BP, CP, CPD, CPE, CPT2, CRADD, CRAT,
CRB3, CREB3L1, CRELD2, CRK, CRYBG1, CS, CSDE1, CSN3, CSRP1, CSRP2, CSRP3, CST3, CTBP2, CTNNB1, CTNND1, CTSB, CTSE, CTSH, CTSK, CXCL1, CXCL12, CXCL13, CXXC5, CYB561, CYB5A,
CYB5B, CYCS, CYP1B1, CYP2E1, CYP2F1, CYP4B1, CYP4V2, DAP, DBT, DCK, DCN, DCPS, DDHD2, DDR1, DDT, DECR1, DERL1, DGAT1, DGKA, DHCR7, DHH, DHRS7, DIPK2A, DLAT, DLL1,
DNAJC15, DNAJC5, DNM1, DOCK9, DOK1, DPEP1, DPT, DSC2, DSG2, DSTN, DTNB, DUSP2, DUSP6, EBF1, EBF2, EBF3, ECE1, ECH1, ECHS1, ECI1, EEF1A2, EEPD1, EHF, EHHADH, EIF4EBP1,
EIF4G1, ELF3, ELF5, ELN, EMB, EMID1, ENAH, ENO3, ENPEP, ENPP1, ENPP2, ENTREP3, EPB41L4A, EPCAM, EPHX2, ERBB3, ERO1A, ERRFI1, ESRP1, ESYT1, ESYT3, ETFA, ETFB, ETFDH, ETNK1,
ETS1, ETV1, ETV4, EZR, F11R, F3, FABP3, FABP4, FAM110A, FAM117A, FAM171A1, FAM3C, FAP, FASN, FBN1, FBP2, FBXW7, FCRLA, FEZ2, FGD1, FGFR1, FHDC1, FHL1, FKBP11, FKBP7,
FLNB, FLVCR2, FMO1, FMO5, FMR1, FOLR1, FOXA3, FOXC1, FRK, FSCN1, FSTL1, FUT8, FXYD1, FXYD3, FZD2, FZD4, FZD9, G6PD, GAD1, GALM, GALNT10, GALNT3, GBE1, GBP3, GCSH,
GDF10, GGTA1P, GHR, GIMAP4, GJA1, GJB1, GLDC, GLUD1, GLUL, GLYCAM1, GNA14, GNAI1, GNE, GOLPH3, GORASP2, GPAM, GPC4, GPCPD1, GPD1, GPD2, GPX2, GPX3, GPX7, GRK5, GSN,
GSTA3, GSTT1, GSTZ1, GUCD1, GUCY1B1, GYG1, GYS1, H19, H6PD, HACD3, HADH, HADHB, HAL, HBEGF, HEPH, HEY1, HIBCH, HINT2, HIPK2, HK2, HMGCL, HOMER2, HOXD8, HP, HPGD,
HPN, HRC, HS2ST1, HS3ST1, HSD11B1, HSDL2, HSPA2, HSPA5, HTRA1, ICAM1, ICAM2, ID1, ID2, ID3, IDH1, IER2, IER3, IGF1, IGF2R, IGFBP5, IGFBP6, IGHM, IGKC, IGLC2, IGSF8,
IL11RA, IL16, IL1B, IL6ST, IL7R, INMT, IQGAP3, IRAG2, IRF4, IRF6, IRF8, IRGM, IRX3, ISLR, ISYNA1, ITGA3, ITGA8, ITGAV, ITGAX, ITGB1BP1, ITGB4, ITGB5, ITGB7, ITIH5, ITK,
ITM2A, ITPR2, IVD, JOSD2, JUNB, JUP, KANK3, KCNA5, KCNAB2, KCNK1, KCNK2, KCNK3, KCNN4, KDELR3, KIF1B, KIFC3, KLF4, LAMA2, LAMB1, LAMC2, LBP, LCK, LCN2, LDB3, LEF1,
LEP, LGALS1, LIAS, LIFR, LIG3, LIMCH1, LIN7C, LIPE, LITAF, LMNA, LMO2, LMO4, LPGAT1, LPIN1, LPL, LRP1, LSP1, LSR, LTBP2, LTBP4, LUM, LYL1, MANF, MAPK12, MAPK6,
MARCO, MB, MBP, MC2R, MCAM, MCCC1, MCOLN2, MEF2C, MEG3, MELTF, MEOX2, MEST, MFAP2, MFAP5, MFGE8, MFNG, MGLL, MGP, MICOS10, MID1IP1, MIR24-1, MKNK2, MLF1, MMP13, MMP15,
MMP16, MMUT, MOCS2, MPC2, MPDZ, MPP1, MPZL2, MRAP, MRPS15, MS4A1, MSTN, MTFR1L, MUC1, MYBPH, MYC, MYH1, MYH11, MYH4, MYL1, MYL11, MYLK, MYO10, MYO1D, MYO5B, MYO7A,
MYOM1, MYORG, MYOZ1, NDN, NDRG2, NDRG4, NDUFAF4, NDUFB6, NDUFS1, NDUFS2, NDUFS5, NEK6, NES, NET1, NID1, NID2, NKIRAS1, NNAT, NNMT, NOS3, NPNT, NPR3, NQO1, NR1H3, NR2C2AP,
NR4A1, NRBP2, NRDC, NRP1, NRTN, NUCB2, OCLN, OGDH, OGN, ORM1, ORM2, ORMDL3, OSBPL11, OSMR, PAFAH1B3, PAPSS1, PAPSS2, PARK7, PARP8, PC, PCK1, PCOLCE, PDE4DIP, PDE8A, PDE9A,
PDGFRA, PDHA1, PDHB, PDIA4, PDIA6, PDK4, PDLIM3, PEG3, PEX13, PEX19, PFKFB1, PFKL, PFKM, PGAM2, PGLYRP1, PGM2, PHLDA1, PHLDB2, PHTF2, PHYH, PIGN, PIGR, PIP5K1B, PKIA, PKP2,
PLBD1, PLET1, PLIN4, PLPP3, PLSCR2, PMP22, PNPLA2, PON1, PON3, POSTN, PPARG, PPM1M, PPP1R1A, PPP3CC, PRADC1, PRC1, PRKCA, PRKCE, PRKCQ, PRNP, PROCR, PROM1, PRSS8, PRXL2A, PSEN2,
PTGER3, PTGER4, PTGES, PTH1R, PTK7, PTP4A2, PTP4A3, PTPN2, PTPN22, PTPRCAP, PTPRD, PTPRE, PTPRM, PVALB, PXK, PXMP2, PYGM, QKI, RAB31, RAB3D, RAB4A, RAC2, RAMP1, RAMP2, RANBP9,
RARRES2, RASA3, RASA4, RASD1, RASIP1, RASSF2, RB1, RBP1, RBP4, RCN1, RCN2, RECK, REEP6, RERE, RETN, RETREG1, RETSAT, RFK, RGCC, RGS10, RHOC, RHOH, RHOJ, RHPN2, RNF11,
RPS4Y2, RRAGC, RRM2, RTN1, RTN2, RYR1, SACK1F, SACK1H, SAR1B, SATB1, SCAMP1, SCD, SCG5, SCN7A, SCP2, SCRG1, SDHA, SDHB, SEC14L1, SEC63, SEL1L, SELENBP1, SELPLG, SEMA3B, SEMA3C,
SEMA5A, SEPTIN4, SERPINA1, SERPINA3, SERPINE2, SERPINF1, SERPING1, SFRP1, SGCE, SGCG, SGK1, SH3BGR, SH3GLB1, SH3YL1, SHF, SHOX2, SHROOM3, SIPA1, SIX1, SKAP2, SLC15A2, SLC16A2, SLC16A7, SLC1A1, SLC1A5,
SLC20A1, SLC25A1, SLC25A19, SLC25A20, SLC27A1, SLC29A1, SLC2A4, SLC38A2, SLC39A8, SLC5A6, SLC66A2, SLC7A5, SLC7A7, SMARCC1, SMOC2, SMTN, SMYD1, SMYD5, SNAI2, SNCG, SNORA11, SNORA40, SNRK, SNTB1, SNTB2,
SOCS2, SOD3, SORBS1, SOWAHC, SOX10, SOX18, SOX4, SPARC, SPARCL1, SPDEF, SPHK1, SPIC, SPINT1, SPP1, SPSB1, SPTAN1, SPTBN2, SQLE, SQOR, SRPX, SSBP4, SSPN, SSR3, SSX2IP, ST3GAL5,
ST3GAL6, ST6GAL1, ST6GALNAC5, ST8SIA4, STAB1, STARD10, STK10, STK39, STOML2, STX3, SUCLA2, SUCLG1, SULT1A1, SYPL2, TAX1BP3, TBX15, TCEA3, TCEAL9, TCF7, TCN2, TDRP, TEAD4, TEK, TES, TFAP2C,
TFPI, TFRC, TGFA, TGFBI, TGIF1, THBD, THBS1, TIE1, TM4SF1, TMEFF2, TMEM176A, TMEM176B, TMEM245, TMEM37, TMEM43, TMEM45A, TNC, TNFAIP1, TNFRSF11A, TNFRSF11B, TNNC2, TNNT1, TNNT2, TNNT3, TNS2,
TNXB, TOM1L1, TPBG, TPD52, TPD52L1, TPM2, TPMT, TPST1, TRABD, TRAC, TRAF1, TRAF4, TRAF5, TRBC1, TRBC2, TRIB3, TRIM46, TSHR, TSPAN13, TSPAN32, TTC7B, TWIST1, UBD, UCP1, UGT1A1,
UGT8, UHRF1, UQCRC2, UQCRH, UQCRQ, VAMP3, VAMP5, VAMP8, VCAM1, VEGFB, VEGFD, VWF, WEE1, WIPF1, WNK1, WWC1, ZAP70, ZBTB16, ZEB1, ZNF239, ZNF275, ZNF32, ZRSR2
